Organism: Homo sapiens
Source: Enrichr library ARCHS4 TFs Coexp
Set type: genes whose expression correlates most with the named gene across public RNA-seq samples
Resource: http://amp.pharm.mssm.edu/archs4

Genes (299):
ABCA7, ABTB1, AC018755.18, ADAM8, ADCY7, ADGRE5, ADGRG3, AKAP17A, AKNA, ALOX5, AMDHD2, AMPD2, ANAPC2, ANKRD13D, ANXA11, AP5B1, AP5Z1, APBB1IP, ARAP1, ARHGAP27, ARHGAP30, ARHGAP4, ARHGAP45, ARHGAP9, ARHGEF1,
ARRB2, ARRDC2, ARSA, ATG16L2, ATG2A, ATP13A1, ATP2A3, B3GNT8, BCL3, BTN2A3P, C11orf21, C19orf38, C3AR1, C5AR1, CARD9, CCDC88B, CCDC97, CD300LB, CD37, CD4, CDCA4P1, CDK5RAP3, CEACAM3, CFAP410, CFP,
CHKB, CLASRP, CLCN7, CNPY3, CORO1A, CORO7, CRTC2, CSF2RB, CSK, CSNK1G2, CTDSP1, CXCR1, CYBA, CYBC1, CYTH1, CYTH4, DBNL, DCAF15, DEF6, DENND1C, DENND4B, DHX34, DNM2, DOCK2, DOK3,
DPEP2, DPP7, EFHD2, EGLN2, EHBP1L1, EML3, ENGASE, FAM157A, FAM193B, FAM53B, FAM78A, FBRS, FCGRT, FCHSD1, FERMT3, FES, FGD3, FGR, FLOT2, FMNL1, FPR1, GAK, GAPT, GGA2, GIMAP1,
GLI4, GMIP, GNAI2, GPSM3, GRK2, GRK6, GSDMD, HCK, HCLS1, HDAC10, HK3, HLA-A, HLA-B, HLA-C, HLA-E, ICAM3, IFFO1, IKBKG, IL17RA, IL6R, IMPDH1, INO80E, INPP5D, IRF3, IRF5,
IRF9, ITGAX, ITGB2, KCNAB2, LAPTM5, LCP1, LENG8, LGALS9, LILRA6, LILRB2, LILRB3, LIMD2, LLNLF-173C4.2, LMF2, LRCH4, LRRC25, LSP1, LST1, LYL1, MAN2B1, MAN2C1, MAP3K11, MBOAT7, MED15, MED25,
MGAT1, MICAL1, MMP25, MOB3A, MSRB1, MYD88, MYO15B, MYO1F, MYO1G, MYO9B, NADK, NBEAL2, NCF1, NCF1B, NCF1C, NCF2, NCF4, NCKAP1L, NDOR1, NFAM1, NOD2, NR1H2, NRROS, OGFR, OSCAR,
OXER1, PARP10, PARVG, PGGHG, PGLS, PIK3CD, PIK3R5, PILRA, PKN1, PLCB2, PLEKHO2, PNPLA6, POLM, PPM1F, PPM1M, PPP1R12C, PPP1R18, PPP1R9B, PPP6R1, PRKCD, PRMT2IP, PRR14, PSD4, PSTPIP1, PTAFR,
PTK2B, PTPN6, R3HDM4, RAB24, RAC2, RARA, RASAL3, RASGRP2, RASGRP4, RASSF1, RELT, REXO1, RGL2, RGS14, RGS19, RHBDF2, RHOG, RHOT2, RIN3, RNASET2, RNF166, RNPEPL1, RP11-34P13.15, RPS6KA1, S1PR4,
SAP25, SASH3, SBNO2, SECTM1, SELENOO, SH3BP1, SH3BP2, SHKBP1, SIGLEC14, SIGLEC5, SIGLEC9, SIPA1, SIRPB2, SIRT7, SLC12A9, SMAP2, SNAI3, SNRNP70, SPI1, STAT6, STK40, SUN2, SYK, TAF1C, TAFAZZIN,
TALDO1, TBC1D10C, TCIRG1, TEPSIN, TFEB, TGFB1, THEMIS2, TIPE2, TLE3, TLR2, TMC6, TMC8, TMEM259, TNFRSF14, TNFRSF1B, TNFSF13, TOM1, TP53I13, TRABD, TRAPPC14, TRMT2A, TSC22D4, TUBGCP6, TWF2, TYK2,
TYMP, TYROBP, UBA7, UNC13D, UNC93B1, USF2, VASP, VAV1, VSIR, WAS, WASH2P, WASH6P, WASH7P, WDR81, XAB2, XPO6, YPEL3, ZBTB7B, ZC3H3, ZDHHC18, ZNF276, ZNF467, ZNF865, ZYX

Gene set: ZBTB48 human tf ARCHS4 coexpression
